RIGIDITY AND MULTIFOCAL SEIZURE SYNDROME, LETHAL NEONATAL
Homo sapiens, DisGeNET, all sources

UMLS: C3281029
Class: Disease or Syndrome

Score 0.3 or more (1):
- BRAT1 (BRCA1 associated ATM activator 1)

Score below 0.1, mostly text-mined (5):
- ATM (ATM serine/threonine kinase)
- GJB2 (gap junction protein beta 2)
- BRAP (BRCA1 associated protein)
- CFAP53 (cilia and flagella associated protein 53)
- BCL9L (BCL9 like)
